Organism: Homo sapiens
Source: Human Phenotype Ontology gene annotations

Genes with this phenotype in their diseases (1):
- ACVR1 (activin A receptor type 1): fibrodysplasia ossificans progressiva (OMIM:135100)

Phenotype: Progressive cervical vertebral spine fusion
Identifier: HP:0008449
Parent terms: is a Fused cervical vertebrae
